# tioconazole

Organism: Homo sapiens
Source: DSigDB
Evidence: approved drug, PubChem bioassay activity

Targets (9):
- CYP19A1 (cytochrome P450 family 19 subfamily A member 1): Potency 5.308 uM
- ADAM10 (ADAM metallopeptidase domain 10)
- TDP1 (tyrosyl-DNA phosphodiesterase 1): Potency 16.7889 uM
- NR1H4 (nuclear receptor subfamily 1 group H member 4): Ratio Potency (uM) 12.5864 uM
- TP53 (tumor protein p53): Potency 29.8493 uM
- AR (androgen receptor): Potency 26.8325 uM; Potency 29.8493 uM; AR Potency (uM) 29.8493 uM
- CYP17A1 (cytochrome P450 family 17 subfamily A member 1): Ki 0.505 uM
- HSPB1 (heat shock protein family B (small) member 1): Ratio Potency (uM) 24.6358 uM
- ADAM17 (ADAM metallopeptidase domain 17)
